E2F1_CHEA
Homo sapiens, Enrichr library ENCODE and ChEA Consensus TFs from ChIP-X

Set type: target genes near binding peaks of a transcription factor in ChIP experiments

Genes (859):
AAR2, ABHD10, ABTB2, ACAD10, ACBD3, ACBD6, ACOT9, ACTL6A, ACTR1B, ACYP1, ADAT1, ADCK5, ADIPOR2, ADRM1, AEN, AFG3L1P, AFG3L2, AGAP2, AHCY, AIFM1, AK2, AKAP8, AKAP8L, AKT1, ALDH3A2,
ALDH6A1, ALDOA, ANAPC7, ANKFY1, ANKRD11, ANKRD27, ANXA4, AP1S1, AP2S1, AP4E1, APEX2, APIP, ARAP1, ARHGAP11A, ARHGAP19, ARHGEF18, ARL6IP1, ARL6IP6, ARPC5, ASB3, ASNSD1, ATAD2, ATAD3A, ATAD5, ATF7IP,
ATG4C, ATIC, ATP2A1, ATP5MC2, ATP5MG, ATP5PO, ATP9B, ATXN3, ATXN7, AURKA, AURKB, BANP, BAZ2A, BCOR, BLOC1S1, BLOC1S6, BLTP2, BLVRB, BORCS5, BPTF, BRIP1, BRMS1L, BRPF1, BSG, BUB1B,
CACYBP, CAD, CALM2, CAND1, CASD1, CASP2, CBFA2T2, CBS, CBX5, CCNB1IP1, CCNB2, CCNL1, CCNT1, CCP110, CCPG1, CCT4, CD9, CDADC1, CDC23, CDC25A, CDC5L, CDC6, CDCA5, CDCA7L, CDIP1,
CDK4, CDK5RAP3, CDKL5, CDKN1A, CDKN1B, CDT1, CENPB, CENPH, CENPM, CENPS, CENPT, CEP152, CERKL, CFL2, CHAMP1, CHD4, CHEK1, CHEK2, CHIC1, CHM, CHMP2A, CHRAC1, CIAO2A, CLASRP, CLIC4,
CLNS1A, CLSPN, CLUH, CNBP, CNOT10, CNOT3, CNTLN, COA3, COG1, COL18A1, COLGALT1, COMMD6, COMMD9, COMTD1, COPS3, COX16, COX17, COX8A, CPNE1, CRADD, CREBZF, CRLF3, CRYZL1, CSF2RA, CSTF2T,
CTDSPL2, CTPS2, CUX1, DAAM1, DARS1, DCAF7, DCAKD, DCK, DCP1B, DCPS, DCTN2, DCTPP1, DDX11, DDX17, DDX19A, DDX23, DDX28, DDX39A, DDX42, DDX47, DDX54, DDX55, DEK, DENND2B, DERA,
DET1, DGCR2, DHODH, DHRS1, DHRS7B, DHX40, DIAPH1, DIDO1, DIS3, DKC1, DLGAP5, DNAJC12, DNAJC7, DPH6, DPM1, DPP8, DTD2, DTX3, DTYMK, DUSP9, DUT, DYNC1H1, DYNC1LI2, E2F3, E2F5,
E2F7, E2F8, EAPP, EDC3, EDEM3, EED, EEF1E1, EEF1G, EEF2, EFCAB11, EIF1, EIF2AK4, EIF2S2, EIF3E, EIF3F, EIF4B, EIF6, ELL3, EMC3, EMC9, ENSA, EPB41L1, EPCAM, EPS8, ERCC4,
ERH, ESCO1, ESD, ESPL1, ESRRA, ESRRB, ESYT1, ETFB, EXO1, EXOC5, EXOSC9, EXT2, EZH2, FAF2, FAM120C, FAM219B, FAM234A, FAM76B, FAM81A, FANCI, FAR1, FARSA, FASTK, FBL, FBXL20,
FBXO22, FBXO33, FBXO7, FCHSD2, FDXR, FGD6, FHOD1, FLAD1, FOXN2, FOXR2, FRS2, FUS, FZD5, G3BP1, G6PD, GALC, GANAB, GARS1, GART, GAS2, GCC1, GCDH, GEMIN4, GGA2, GINS2,
GIT2, GLG1, GMNN, GMPS, GNPNAT1, GNS, GORASP2, GOT1, GPAA1, GPATCH8, GPBP1, GPD2, GPKOW, GRWD1, GTF2A1, GTF2F2, H1-0, H1-3, H2AC12, H2AC15, H2AC6, H2AX, H2BC12, H2BC13, H3-3B,
H3C7, H4C2, H4C3, HCFC1, HERPUD1, HES1, HIF1A, HIVEP1, HM13, HMBS, HMCES, HMGB2, HNRNPA2B1, HNRNPAB, HNRNPC, HNRNPD, HNRNPF, HNRNPK, HNRNPL, HNRNPM, HNRNPR, HNRNPUL1, HOMEZ, HORMAD2, HP1BP3,
HSD17B12, HSP90AA1, HSPA2, HSPBAP1, HUWE1, ICAM1, ID3, IDNK, IER5L, IGBP1, IGSF9B, IL4I1, ILF3, ING4, INO80, INTS14, IPO11, IRAG2, IRF2BPL, IRF3, JADE2, JAM3, JMJD6, JPT2, JUP,
KANK2, KAT14, KAT7, KATNAL1, KBTBD6, KCNAB3, KCNC3, KCTD10, KDM6B, KEAP1, KIF18A, KIF22, KIT, KLF2, KLF5, KLF9, KLHL42, KMT5B, KNL1, KRAS, KRR1, L3HYPDH, L3MBTL2, LAGE3, LAMP2,
LENG1, LENG9, LIG1, LIMK2, LIN9, LMNB1, LMNB2, LPCAT3, LRIG1, LRR1, LRRCC1, LSM6, LTA4H, LTBP4, LUC7L, LUZP1, LYN, M6PR, MAGEH1, MAN2B1, MAP1S, MAPK4, MAPK7, MAPRE2, MARK2,
MAT2A, MATR3, MAU2, MBD4, MBNL3, MBTPS2, MCM2, MCM6, MCM7, MCM9, MCMBP, MECP2, MED15, MED16, MED26, MED9, MGST1, MICU1, MICU2, MIF, MIPEP, MIS12, MLEC, MMAB, MNAT1,
MND1, MNS1, MNT, MORF4L1, MPPE1, MPZL2, MRM1, MRPL10, MRPL13, MRPL17, MRPL42, MRPL45, MRPL48, MRPS23, MRPS31, MSH2, MSH5, MSI2, MTA2, MTHFR, MTR, MTX2, MYC, MYH9, N4BP2,
NAE1, NASP, NBN, NCAPD3, NCAPH2, NDC80, NDEL1, NDUFS6, NDUFV2, NDUFV3, NEDD4, NFATC2IP, NFE2L2, NGRN, NHLRC1, NME2, NOLC1, NONO, NPAS4, NPC2, NQO1, NR0B1, NR1D1, NR6A1, NTRK3,
NUBP1, NUBP2, NUCKS1, NUCLEOLIN, NUDT21, NUDT4, NUMA1, NUP153, NUP160, NUP42, NUP98, NXF1, NXT1, OAS3, OGT, OIP5, OTUD7B, P4HB, PA2G4, PAF1, PAN2, PAPOLA, PARD6B, PAWR, PCGF2,
PCLAF, PCNA, PCTP, PDHA1, PELP1, PEX1, PEX10, PEX2, PFN1, PGAP3, PGD, PHB1, PHF20, PHF5A, PICALM, PIEZO2, PIGA, PIGQ, PIN4, PIR, PJA1, PKMYT1, PKN2, PLCB4, PLET1,
PMVK, PNKP, PNN, POFUT2, POGLUT3, POLA1, POLA2, POLD1, POLD3, POLE, POLE2, POLE4, POLG, POLI, POLR1E, POLR2M, POLR3K, PPIC, PPM1B, PPP1R27, PPP2R1A, PPP2R2A, PPP2R3C, PPP2R5A, PPP2R5C,
PPP2R5E, PPP5C, PPP6R3, PRDX2, PRDX4, PRELID3A, PRKDC, PRMT5, PROSER1, PRPF19, PRPS1, PSMA1, PSMC3IP, PSMC6, PSMD5, PSMF1, PSMG1, PUM2, PWP2, RAB1B, RAB5B, RAB8A, RABAC1, RABIF, RACK1,
RAD23B, RAD51D, RAE1, RALGAPA2, RAN, RANBP17, RANBP2, RANBP3, RASD1, RBBP9, RBL1, RBM14, RBM39, RBMX, RCBTB2, RDX, RFC3, RFC5, RFWD3, RFX7, RHPN2, RIC8B, RIOK2, RLIM, RMDN3,
RMI2, RNASE4, RNF125, RNF138, RNF34, RNF41, RNF6, RNPS1, RP2, RPA2, RPA3, RPL17, RPL18A, RPL21, RPL23A, RPL26, RPL3, RPL39, RPL41, RPLP1, RPLP2, RPS16, RPS17, RPS2, RPS20,
RPS24, RPS27L, RPS3A, RPS6KA5, RRBP1, RRM1, RRM2, RRP8, RTN1, RXYLT1, S100A10, S100A13, SAC3D1, SART3, SCAF11, SCAF4, SCAMP5, SCLT1, SCLY, SCN8A, SCO1, SCPEP1, SDC4, SEC11A, SEC14L1,
SEH1L, SEL1L, SENP1, SEPHS2, SERBP1, SF3A1, SFN, SFXN5, SGTA, SHCBP1, SHMT2, SIN3A, SIRT2, SKA2, SLC12A4, SLC1A2, SLC1A5, SLC20A1, SLC22A17, SLC25A11, SLC25A14, SLC25A19, SLC25A33, SLC25A40, SLC3A2,
SLC7A1, SLF2, SLX4IP, SMARCB1, SMC1A, SMPD4, SMS, SMTN, SMYD5, SNAP29, SNIP1, SNRNP70, SNRPA1, SNRPB, SNRPD1, SNRPE, SNRPN, SNU13, SNX12, SNX18, SOX4, SOX5, SP3, SPC24, SPG7,
SPPL2A, SPRED1, SRPRA, SRSF1, SRSF2, SRSF7, SSRP1, STARD3NL, STARD5, STAT2, STC2, STOML1, STRA13, STRADA, SUGP2, SUMO1, SUSD6, SUV39H1, SYNE2, TAF10, TAF11, TAF1D, TAF6, TANC1, TAOK2,
TARS3, TBC1D15, TBCD, TBX3, TCEAL8, TCP1, TEAD2, TEAD4, TEP1, TERF1, TEX9, TFDP1, TGIF1, THAP1, THAP10, TICRR, TIMELESS, TIMM22, TIMM50, TIMM8B, TIMM9, TIPIN, TJP1, TK1, TK2,
TLCD1, TLE1, TM2D3, TM9SF1, TM9SF2, TMED8, TMEM102, TMEM106A, TMEM106C, TMEM126B, TMEM143, TMEM14A, TMEM18, TMEM242, TMEM258, TMEM62, TMEM63B, TMEM87B, TMEM88, TMEM97, TMPO, TMX4, TNRC6C, TOB1, TOP3A,
TP53, TPM3, TPP2, TPT1, TRA2B, TRAPPC6A, TRIM26, TRIM27, TRIM39, TRIM41, TRIM6, TRIM71, TRMT5, TRO, TSFM, TSLIG3B, TSPAN3, TSPYL2, TSR1, TSSC4, TTC21B, TUBA1B, TUBB6, TULP3, TVP23B,
TXN2, TXNDC5, TYMSOS, UBA1, UBAP2, UBC, UBE2C, UBE2E1, UBE2Z, UBL3, UGGT1, UPF3B, UQCRC2, URI1, USP14, USP46, USP51, USPL1, UXT, VAC14, VAPA, VKORC1, VPS13A, VPS13C, VPS29,
VRK1, VTA1, WDR44, WNK1, WSB2, XRCC1, XRCC2, XYLB, ZBED5, ZBTB1, ZBTB48, ZCCHC8, ZDHHC13, ZDHHC20, ZFHX3, ZFP36L1, ZFP90, ZNF133, ZNF175, ZNF18, ZNF180, ZNF184, ZNF2, ZNF219, ZNF260,
ZNF280B, ZNF367, ZNF394, ZNF397, ZNF638, ZNF653, ZNF687, ZNHIT2, ZRSR2
